GO term: RNA binding
Species: Macaca mulatta
Database: Gene Ontology annotations
Description: Binding to an RNA molecule or a portion thereof.
Identifier: GO:0003723
Parent terms: is a nucleic acid binding
Child terms with annotated genes: tRNA binding (56); RNA cap binding (18); regulatory region RNA binding (1); G-quadruplex RNA binding (5); double-stranded RNA binding (70); single-stranded RNA binding (73); mRNA binding (340); 7S RNA binding (7); snRNA binding (38); rRNA binding (69); snoRNA binding (29); ribonuclease P RNA binding (7); RNA stem-loop binding (37); pre-mRNA binding (35); telomeric repeat-containing RNA binding (3); regulatory RNA binding (40); telomerase RNA binding (19); primary miRNA binding (9); pre-miRNA binding (5); histone pre-mRNA DCP binding (2); lncRNA binding (21); alpha-aminoacyl-tRNA binding (3)
Aspect: molecular function
Further genes annotated only to more specific terms: 348
Evidence codes: IBA biological aspect of ancestor; IEA electronic annotation; ISS sequence or structural similarity

Genes annotated directly (7):
- RBM12 (RNA binding motif protein 12): enables, IEA; IBA; ISS
- LSM5 (LSM5 homolog, U6 small nuclear RNA and mRNA degradation associated): enables, IEA | contributes to, IBA
- NR0B1 (nuclear receptor subfamily 0 group B member 1): enables, IEA; ISS
- CPSF6 (cleavage and polyadenylation specific factor 6): enables, IEA | contributes to, IEA
- LSM3 (LSM3 homolog, U6 small nuclear RNA and mRNA degradation associated): contributes to, IBA | enables, IEA
- NUDT21 (nudix hydrolase 21): contributes to, IEA
- SNRPG (small nuclear ribonucleoprotein polypeptide G): contributes to, IBA | enables, IEA

Genes annotated directly: enables, IEA (501):
HNRNPA1, A0A5F7ZI87, NSUN6, EIF3G, RPL26L1, ALKBH8, TARBP1, SFSWAP, STAT3, CPSF7, MRPL44, PAIP1, DROSHA, LOC718640, RBM44, NOP2, GTPBP8, RBFOX2, LOC100271729, CPSF4L, LARP4B, XRCC5, LARP6, YY1, PIWIL4,
RNMT, NCBP2, PPIL4, HNRNPM, SRSF4, MDH2, RPUSD4, LOC106995411, LSM2, LIN28B, HNRNPA0, EZH2, SF1, UPF2, SSB, GEMIN6, DHX30, A0A5F8ACL2, RANGAP1, MEX3D, ADARB2, DAZAP1, RBPMS2, TDRKH, PAPOLG,
G3BP2, CPEB4, THUMPD2, STAU1, RDM1, F6QKX9, SLTM, LSM14A, THUMPD1, NSUN7, SYNCRIP, HNRNPA3, SAFB2, KHSRP, A0A5F8AC68, DDX42, AMDHD1, RPS4Y2, SRSF10, PUM1, ECHDC2, LOC694067, LSM14B, F7HQG4, HNRNPLL,
YTHDF2, RBM7, PABPC4L, AGER, MRPS5, SKIC2, SRSF8, METTL16, DCP2, RBMS2, SNRPF, TSPAN17, PSMA6, RBFOX3, RAD51AP1, PABPC4, KLHL23, F6XM83, ADARB1, EIF2D, SRSF1, PABPC5, PPRC1, ZBED4, MEX3B,
PPP5C, MRM3, U2AF1, PABPC1, EIF4E, RBMXL2, REXO5, SETD1B, A0A5F7ZP71, MTHFSD, ILF3, QKI, LOC705696, NSUN2, NABP1, RPS4X, PNPT1, CPEB2, CHERP, FUBP1, PABPN1, RBPMS, RBM24, KHNYN, MRPL1,
LRRC47, KHDRBS1, DIS3L, RPL26, CELF5, RBBP7, SRSF2, LOC719351, F7CL83, DKC1, EIF2S1, PTBP3, RBM14, HNRNPA2B1, PIWIL3, U2AF2, A0A5F7ZHN2, IREB2, YTHDF1, CSTF2T, MTREX, MKI67, SART3, SAMD4B, EIF5A,
PUS3, LSM7, NUFIP1, PUS7, THUMPD3, RPUSD1, TRIM32, MRM1, LOC696134, A0A5F8ABZ3, TDRD10, ERAL1, MYEF2, ANKHD1, RNASEH2A, NSUN4, EIF5A2, F7HF18, TUT1, CPEB1, ENDOU, NAA38, VIM, POP4, G3BP1,
MSI1, NSUN5, CASC3, TEP1, ADAR, PUS10, RC3H2, EIF4E2, RBM3, PCBP2, BOLL, DAZL, DDX50, PABPN1L, LSM10, A0A5F7ZYR7, PURB, PRKCSH, SRP68, CELF2, DDX43, PUSL1, SRSF7, LOC708923, PPIE,
ACO1, MRPL21, ZC3H8, PRKRA, RBM42, EIF1AD, SND1, AGO3, SNRPD2, JMJD6, DDX3X, WDR13, ALYREF, PUF60, RNPC3, PUM2, BARD1, EIF3A, HNRNPR, IGHMBP2, ZC3H6, PAPOLA, ELAVL3, CDKN2AIP, UQCRH,
A0A1D5QGV1, SAFB, RPL8, ADAD2, PAX6, SYNJ2, MEX3C, SNRPB, KRR1, RBMXL1, SRSF9, NOP58, TNRC6C, EIF4G2, F7HC96, PAN3, ZRSR2, SERBP1, RBM22, PHF5A, TRA2A, SUZ12, IMP3, RPS4Y1, DUSP11,
RBM23, DDX39A, AKAP1, SCAF8, CDH2, EDC3, PPP1R21, A0A5F7ZBM1, MEPCE, NCBP1, A0A1D5R225, CRNKL1, RPS9, MCTS1, HNRNPK, LOC706140, YARS2, RBM17, RBM46, ZNF514, EIF2AK2, LSM8, TIA1, EIF3B, DDX55,
AGO4, SPEN, KIFBP, DDX1, SRSF5, ELAVL2, DHX36, ENOX1, FXR2, NOP10, BICC1, FARSB, UHMK1, NIP7, GEMIN5, DNAJC17, SNRPA, A0A1D5QUX7, GEMIN7, DIS3L2, RBM39, ESRP1, A1CF, PUS1, ESRP2,
A0A5F8ASU6, BRCA1, NOVA1, MSI2, SYNJ1, RBMS3, LOC106995413, CELF4, RBM11, RPS3, NELFE, GPKOW, IGF2BP3, TFB2M, ZC3H12A, SF3A3, GAR1, PTBP2, PUM3, SF3B6, ENOX2, EIF3K, DIS3, DND1, RBM15,
DPPA5, MEX3A, A0A5F8APW3, SAMHD1, CCDC9, DDX21, ZC3H4, LOC702514, STAU2, SMARCE1, HECA, CPEB3, MIF4GD, SAMD4A, KHDRBS2, PABPC3, RBM4B, ELAVL1, FXR1, RBMX2, WHR1, RBM25, PABPC1L, A0A1D5Q1A7, METTL3,
TRNAU1AP, LRPPRC, UBR5, PUS7L, SNRPB2, A0A5F7ZVA9, SLBP, EXOSC1, EIF1AY, NANOS3, HSP90B1, ADAT1, SNRNP70, SNRNP35, A0A1D5QC84, RPS20, KHDC3L, CIRBP, LSM1, RBM41, AUH, ADAD1, RBMX, EIF4E3, RBM47,
IGF2BP2, EIF4G3, NOVA2, TRUB2, LARP4, HBP1, PRPF8, PPARGC1A, PCBP4, HNRNPL, RNPS1, HNRNPA1L2, SRSF12, YTHDF3, POLDIP3, RPS29, A0A5F7ZPQ2, AIMP1, IGF2BP1, SRSF3, SETD1A, YARS1, SNRPN, F7HT04, PATL1,
NSUN3, SHFL, TRNT1, TRA2B, TRUB1, U2AF1L4, KIN, RNASET2, TFB1M, GPBP1L1, PRDM14, ATXN2, ASCC1, SRSF6, NCBP2L, EIF3D, RBFOX1, F7F3I2, EIF1AX, CELF1, LOC713490, A0A1D5QBC4, PABPC1L2B, ZCCHC3, TIAL1,
PPARGC1B, DRG2, JAKMIP1, SNRPE, CPSF4, PIWIL2, STRBP, AGO2, RPS2, RBM8A, YBX3, FMR1, DNMT1, HDLBP, RBM20, DGCR8, CSTF2, GPBP1, PNO1, PCBP3, NUCLEOLIN, RBMS1, TERT, TRMT1, SLIRP,
PIWIL1, LOC106998255, RPS5, RBM38, SMG6, MARF1, ELAVL4, HNRNPH2, FUBP3, A0A1D5RGM0, LSM4, NOP56, PCBP1, NANOS1, DDX53, LOC106995447, RPS15, A0A5F8ALZ7, TARBP2, RPS18, CELF3, ZNF106, CTCF, LSM11, NHP2,
DDX54, CNOT4, DIMT1, PTBP1, AGO1, LSM12, YTHDC1, CELF6, ZBTB48, RBM15B, ERGIC1, KHDRBS3, TRMT2A, MRPL24, SRP19, HNRNPH1, ZNF638, TRMT1L, ZCRB1, ANKRD17, ATXN2L, RBM28, RPUSD3, EIF4G1, NANOS2,
RPUSD2

Genes annotated directly: enables, IBA; IEA (74):
NIFK, A0A1D5Q151, HNRNPF, RPL30, F7GMK6, RPL7L1, HABP4, AQR, HNRNPU, RPS16, SUGP1, F7HLL9, RBM33, FBLL1, EXOSC3, SF3B4, RAVER2, ZNFX1, F7GE93, NOL8, XPO5, LOC703365, SMN1, KHDC1L, IFIT1,
NPM1, F7DZT6, IFIT5, F7EK10, RBM12B, WRAP53, RPL14, A0A5F8AGK9, A0A5F7ZXZ8, ATXN1, WDR75, A0A1D5QLL8, RAE1, RBM18, CPSF3, NXF3, A0A5F7Z703, PSPC1, A0A5F8AR04, LOC114669857, DHX15, ZCCHC8, RAVER1, RNASEL, NOP9,
RBM26, UPF1, ZBP1, A0A5F8AN73, SON, HELZ2, CPSF2, A0A5F8A4X9, RBM34, A0A1D5RGU8, NAF1, ATXN1L, DHX9, NUFIP2, LOC693880, RTRAF, RPL7, RO60, TSN, LOC708538, NOM1, MBNL1, SMNDC1, HTATSF1

Genes annotated directly: enables, IEA; IBA (57):
APOBEC3G C1D CWC22 DICER1 DZIP3 EIF4B EIF4H EWSR1 EXOSC2 FBL GRSF1 HNRNPAB HNRNPC HNRNPD HNRNPDL HNRNPH3 KHDC1 KHDC4 LARP1 LARP1B LARP7 LSM6 MATR3 MOV10 NONO
NXF1 OOEP PARN PCID2 RALY RALYL RAMAC RBM10 RBM19 RBM27 RBM45 RBM5 RBM6 RPL10A RPL19 RPL7A SCAF4 SF3A1 SFPQ SNRPD1 SNRPD3 SNU13 SREK1 SRSF11 SUGP2
TAF15 TARDBP TRIM72 U2SURP XRN1 XRN2 YTHDC2

Genes annotated directly: enables, IBA (107):
MRPS9, HARS2, ZC3H10, SEC63, RPL4, SETX, CAPRIN1, DHX34, APOBEC3H, AICDA, A0A5F7ZSP5, SNRNP200, FASTKD4, PRPF40B, HNRNPUL1, PRRC2A, A0A5F7Z8N6, EIF3I, IFIT3, DHX8, A0A5F7ZK49, RPL22, PNLDC1, DHX57, WBP4,
RSL1D1, FASTK, EXOSC5, A0A5F8A4L4, MTRES1, DHX37, RPL13, RPP30, SLC25A16, LOC709201, PYM1, APOBEC3B, TSR1, APOBEC2, EXOSC4, F7DC82, PRRC2B, DHX29, A0A5F8A6X4, NUP98, ZCCHC17, ASCC3, EIF1B, LOC710287, RPL22L1,
API5, STRAP, HARS1, F7E0I2, APOBEC1, ESF1, A0A1D5QKR8, TSNAX, F7D2W5, MBNL2, TDRD3, A0A5F8AHB1, SURF6, FASTKD3, GTPBP4, FASTKD1, RPL3, RRP12, DHX16, NPM3, GPATCH1, RPL6, DHX35, DQX1, F6W532,
CWC15, EBNA1BP2, FASTKD5, EIF1, DARS1, F6SX23, DHX32, DHX40, LOC693573, TDRD9, MOV10L1, BRIX1, DHX38, RPP25L, HNRNPUL2, A0A5F8AKG3, APOBEC3A, SRRT, PRPF40A, IFIT2, FASTKD2, A0A5F7ZPG1, ABT1, ZCCHC7, PRRC2C,
NELFCD, HELZ, RPL3L, A0A5F7ZCQ9, SRRM1, MBNL3, F6Y2W7
